mmu-miR-200a-3p
Mus musculus, Enrichr library miRTarBase 2017

Set type: experimentally supported targets of a microRNA
Resource: http://mirtarbase.mbc.nctu.edu.tw/

Genes (42):
- Adprm (ADP-ribose/CDP-alcohol diphosphatase, manganese dependent)
- C6ORF120
- Ccdc110 (coiled-coil domain containing 110)
- Ctnnb1 (catenin beta 1)
- Dcx (doublecortin)
- Dlx5 (distal-less homeobox 5)
- Dph7 (diphthamine biosynethesis 7)
- Erc2 (ELKS/RAB6-interacting/CAST family member 2)
- Fam227a (family with sequence similarity 227, member A)
- Fat3 (FAT atypical cadherin 3)
- Flnb (filamin, beta)
- Flt1 (FMS-like tyrosine kinase 1)
- Hephl1 (hephaestin-like 1)
- Hipk3 (homeodomain interacting protein kinase 3)
- Hnf4g (hepatocyte nuclear factor 4, gamma)
- Homez (homeodomain leucine zipper-encoding gene)
- Igf2 (insulin-like growth factor 2)
- Irs2 (insulin receptor substrate 2)
- Lsm12 (LSM12 homolog)
- Mc1r (melanocortin 1 receptor)
- Mnx1 (motor neuron and pancreas homeobox 1)
- Mtmr6 (myotubularin related protein 6)
- Myh10 (myosin, heavy polypeptide 10, non-muscle)
- N4bp2l2 (NEDD4 binding protein 2-like 2)
- Nrp1 (neuropilin 1)
- Olfm1 (olfactomedin 1)
- Pafah1b1 (platelet-activating factor acetylhydrolase, isoform 1b, subunit 1)
- Ppp4r2 (protein phosphatase 4, regulatory subunit 2)
- Pkd1 (polycystin 1, transient receptor potential channel interacting)
- Ptpn21 (protein tyrosine phosphatase, non-receptor type 21)
- Qki (quaking, KH domain containing RNA binding)
- Rasgrp1 (RAS guanyl releasing protein 1)
- Sirt1 (sirtuin 1)
- Slc23a1 (solute carrier family 23 (nucleobase transporters), member 1)
- Smurf2 (SMAD specific E3 ubiquitin protein ligase 2)
- St3gal3 (ST3 beta-galactoside alpha-2,3-sialyltransferase 3)
- Tgfb2 (transforming growth factor, beta 2)
- Tlcd4 (TLC domain containing 4)
- Wdr70 (WD repeat domain 70)
- Zeb1 (zinc finger E-box binding homeobox 1)
- Zeb2 (zinc finger E-box binding homeobox 2)
- ZNF408
